PMC5752532-oncotarget-08-109436-s005.xlsx-Up-Journal Of Proteome Research
Homo sapiens, Enrichr library Rummagene signatures

Study: PMC5752532
Set type: gene sets mined from supplementary tables of open-access papers
Resource: https://rummagene.com/

Labelled up (15):
- CDK1 (cyclin dependent kinase 1)
- EIF2S2 (eukaryotic translation initiation factor 2 subunit beta)
- FN3KRP (fructosamine 3 kinase related protein)
- GOLT1B (golgi transport 1B)
- HPRT1 (hypoxanthine phosphoribosyltransferase 1)
- HSP90AA1 (heat shock protein 90 alpha family class A member 1)
- HSP90AA4P (heat shock protein 90 alpha family class A member 4, pseudogene)
- IMMT (inner membrane mitochondrial protein)
- MOCOS (molybdenum cofactor sulfurase)
- PARP12 (poly(ADP-ribose) polymerase family member 12)
- POLR2H (RNA polymerase II, I and III subunit H)
- PSMA6 (proteasome 20S subunit alpha 6)
- RUVBL1 (RuvB like AAA ATPase 1)
- TNPO1 (transportin 1)
- WARS1 (tryptophanyl-tRNA synthetase 1)
